acute promyelocytic leukemia
Saccharomyces cerevisiae S288C, Alliance of Genome Resources disease annotations

An acute myeloid leukemia characterized by accumulation of promyelocytes in the bone marrow and by a translocation between chromosomes 15 and 17.

Identifier: DOID:0060318
Synonyms: acute myeloblastic leukaemia type 3; acute myeloblastic leukemia type 3; acute myeloid leukaemia M3; acute myeloid leukemia, M3; acute promyelocytic leukaemia; acute promyelocytic leukemias
Parent terms: is a acute myeloid leukemia
Evidence codes: IEA electronic annotation; ISS sequence or structural similarity

Associated genes (3):
- CUP9 (Cup9p): implicated, ISS based on MEIS1 (Hsa) PMID:25860149
- GTT2 (glutathione transferase GTT2): implicated via orthology, IEA based on GSTT1 (Hsa)
- ULP2 (SUMO protease ULP2): implicated, ISS based on PML (Hsa) PMID:16501610
